Gene list: BL4905 (C19orf2)
Species: Homo sapiens
Database: Harmonizome dataset NURSA Protein Complexes
Set type: protein complex
Association: protein-protein complex associations by identification of protein in complex recovered using IP-MS
Measurement: protein complex by immuno-precipitation followed by mass spectrometry

Genes (144):
DDX5, PFDN2, EPRS1, HSP90AA1, HSPA6, GTF3C4, HNRNPU, WIZ, POLR1C, SMARCA5, RFC2, NACA, PYCR1, RPS27A, ATP6V1A, GAPDH, HDAC1, MAP7, RPL10A, HSPA1L, NUDT5, POLR3A, PRKDC, HNRNPR, MAD1L1,
EIF4H, EEF1A2, CCT7, RPS11, ATP6V0A2, C4B, RPLP1, ZBTB40, HCFC1, INTS7, EEF1A1, GTF2I, RPL19, URI1, BAZ1B, HSPB1, TOP2B, LMNA, SEC16A, POLR3B, EIF4B, ACTN4, GTF3C2, ILF2, EFTUD2,
DHX9, RIF1, ACACA, MAGED2, MATR3, RUVBL1, TUBB4B, PFDN6, TPR, RFC4, STK4, DIDO1, RPL8, HRNR, ZNF451, EP400, PSME3, RUVBL2, POLR2A, DDX17, OPTN, PARP1, PIH1D1, DSN1, RPL12,
DNAAF10, TELO2, HSP90AB1, NONO, RPS4X, PCBP2, POLR2E, EIF4A3, PDRG1, RPS3A, TPX2, TUBA1B, PCBP1, SEPTIN2, SMARCA1, SFPQ, TMPO, HSPA9, ACTB, HSPA5, POLR2H, S100A9, CCAR2, RPLP0, NUMA1,
TUBA3E, RPAP3, TOP2A, CPNE3, GATAD2B, ACTC1, RPL11, PYCR2, GATAD2A, TUBB, H2BC10, BYSL, HSPA8, INTS1, VIM, CEP170, UXT, HSP90B1, MTA2, TKT, EIF4A2, RPS4Y1, DCD, MPRIP, HNRNPM,
GPN1, RPL7A, H2AC8, HNRNPC, TTI1, CSTA, PUF60, TUBA4A, HSPA1B, BTNL3, NUCLEOLIN, NRBF2, TARDBP, RPS3, STK3, HNRNPAB, MKI67, RPL24, AHNAK
